# ZHX1 (zinc fingers and homeoboxes 1)

Organism: Homo sapiens
Source: ChEA3 tissue library, adipose
Content: genes co-expressed with the factor in samples of this tissue

Co-expressed genes (300):
STAU2, NBN, KIF5B, PIK3CA, ATE1, LMBRD2, ABCD2, ARB2A, MTMR10, BPNT2, YIPF6, BAG5, VKORC1L1, GCFC2, RPRD1A, TOMM70, UBR3, SHLD2, FERMT2, EHBP1, NAA30, HSDL2, AGPS, TMED5, LYRM7,
UHMK1, ASPH, ACBD5, ATF2, FBXO28, ANO6, PTPN4, DOCK11, TFAM, PDE3B, NCOA4, RAB33B, ARPP19, EXOC5, FOXN2, CUL5, SH3GLB1, KLB, ACER3, OPA1, SECISBP2L, TCAIM, ARL5A, CASD1, PKN2,
CCSER2, GFM1, GPR180, INTS2, APPBP2, OXR1, VEZT, KPNA1, SCRN3, SLC25A46, USP25, PGGT1B, ZNF117, SAR1A, CERT1, ABCD3, LPL, RHOT1, SUCLA2, FZD4, FPGT, PLEKHA8P1, AP5M1, DPP8, ACADSB,
KLHL20, CPNE3, ZNF770, RNF141, TSNAX, ODR4, HLTF, FYTTD1, CCDC50, GUF1, DTWD2, ZNF24, DIXDC1, USP47, PDIK1L, CAV2, RMDN1, RB1CC1, CHUK, PTPN11, CBR4, KLHDC10, OSTM1, ACAP2, SEPSECS,
AKAP10, CEPT1, PPP2R5A, TTC33, TBC1D4, ZNF189, ZNF181, ATAD1, ITCH, IARS2, TMEM170B, HIBCH, GPAM, MDFIC, SLC16A7, ZNF680, UEVLD, POLK, BTBD1, MED7, KIF21A, MICU2, PLAAT5, C2orf69, TXLNG,
TRAPPC13, PDCD6IP, ELOVL5, RMND5A, DNAJC24, PTER, LNPK, DMXL1, CYP2R1, MAN1A2, PCYOX1, LANCL1, AZI2, SERINC1, DCUN1D4, RAB30, HCFC2, MAP3K2, SLC16A14, PREPL, SNX16, PTAR1, STYX, RNF14, ZNF138,
MSH3, CD164, TAF9B, KATNBL1, RANBP6, ANKRD46, TRMT1L, PPM1B, MMD, ATMIN, TMEM106B, RNF170, FHIP2A, SLC25A16, CLMP, PIK3C2A, PTGER3, TAPT1, ABRAXAS2, XPO4, ATP6V1C1, ACOX1, TBL1XR1, SACM1L, ALDH3A2,
ETFRF1, YES1, PHKB, LIG4, OTUD6B, LIMS1, RABL3, HACD2, RNFT1, ZBTB44, LPGAT1, GTPBP10, ELMOD2, STRN3, AGTPBP1, CPED1, MBTD1, CCNC, PIKFYVE, NXT2, MPP7, TRIM23, UBQLN1, LRPPRC, KLHL24,
PRXL2A, MIS18BP1, PNPLA8, KAT2B, BNIP2, DCPH1, LZIC, ZFR, RP11-155G14.5, KIAA0408, FASTKD2, SLC30A6, DLD, NR3C1, UTP14C, ARL6IP1, ZNRF2, ARMC1, ELAPOR2, DENND1B, UGP2, UBE4A, SOS1, QRSL1, ASAH1,
RP11-777F6.3, ZNF148, BANK1, PCMTD1, RFC1, FAM8A1, TUBGCP5, AFG1L, RBAK, RRN3, ABHD10, ZNF271P, KRR1, CUL2, ZNF195, AK3, GPATCH11, CMTR2, APOL6, LRRC40, ARL6IP5, ACSL1, MKLN1, CLCN3, CD46,
BNIP3L, PPP4R3B, LRRC34, ABCB10, TMEM168, ZBTB41, SEMA3C, CACUL1, METTL14, DDHD2, ZMYM5, FAM217B, ARHGAP12, SLC35A5, ZNF260, SCP2, PPP6C, CHMP2B, PDS5A, VAMP7, MANEA, MAPK10, ZNF776, STAM2, ZNF106,
MFSD8, USO1, USP16, URI1, FBXO3, TBC1D23, ATPSCKMT, TMEM167A, NUDT12, MIB1, DLG1, ATR, DZIP3, ZBTB33, SHOC2, FAM47E-STBD1, FAM199X, DIS3, CEP120, SNX4, CEP44, TSPAN3, PPP4R2, UCHL5, DNAJB14
